Organism: Homo sapiens
Source: ChEA3 tissue library, circulatory
Content: genes co-expressed with the factor in samples of this tissue

Co-expressed genes (300):
SH2D6 DOCK8-AS1 SLC52A3 NECTIN4-AS1 FAM153B SPACA7 GCSAML KLK2 BAGE2 TTC16 PRDM14 RNF138 IQANK1 NCKAP1L RGS1 GGNBP1 CYTIP LINS1 C2orf92 CELA3B TLR1 GFI1B RP11-44F14.1 SIDT1 MAP3K2
SEPTIN7P6 SNX29P2 RP11-332O19.2 AC008914.1 DRC3 NCF1 RP11-64D22.1 MYO1F PARP8 CTD-2036J7.1 PTPRC RP11-147I3.1 ITK NGLY1 ANKUB1 MTCO3P21 ACBD7 KLRC1 PATE4 ZFR2 HAVCR2 RPL23AP23 RP11-562A8.1 NWD1 EVI2A
NME7 DOCK8 HYCC2 RPS20P22 C5orf58 GPCPD1 FPR1 SLC11A1 SGK3 TMEM213 OR7D2 ZNF430 CHORDC1 REL TSPAN10 SASH3 ADGRE2 SLFN12L C12orf76 PEBP1P3 PRSS27 STRC CCDC200 ZG16 RP11-452K20.1
RP5-1000K24.2 OLR1 CLLU1 DDX50P1 HUNK RPL37P6 ZNF793 TAMM41 RP11-705C15.2 SLC25A21 SPMIP5 ZNF100 PPP2R5C C4orf36 AP000769.1 PLG CLEC7A ZNF675 GLCCI1 IFNK HCAR1 LCP1 ZFP36L2 CYTH4 AC063976.7
CCDC144CP GFAP TMPRSS12 SLA TMEM45B SLC28A2 SPN SPDYA BRWD3 C9orf72 SPIB PTPN2 RP11-153M7.3 INSIG2 RP11-229P13.2 GPR82 MARCHF1 RNF125 TLR2 PLA2G2C FGFR1OP2 ZNF90P1 IL12RB1 RERG PAG1
HERC2P8 CTD-2206N4.4 RP5-1049G16.4 SCIMP GPRIN3 CD300A ATP5MGL RP11-646I6.3 AOAH CLK1 AC073333.1 POTEH RP11-225N10.3 WNT9B CD226 STK4 AC009060.1 HSD17B11 PANO1 RHOH RP11-551L14.4 CFAP221 ETF1P2 LRRC74BNL TRNT1
RP11-393I2.2 HMGN2P46 COLEC11 ARHGAP15 VAV1 NDE1P2 CFAP74 CRLF3 BARX2 AC002400.1 C5AR2 FGD2 SYK MSS51 A2ML1 TRAJ24 SERPINA1 HERC2P5 CCDC88B CFAP92 ERN2 CTD-3105H18.18 ATG12P2 SLC16A10 SLC30A2
AC007790.4 RP11-568G11.4 TENT2 USP15 DLEU1 CCNT2 RGS18 LILRA6 MPP7 ERMN RP11-497H16.7 SMCHD1 TC2N CSF3R ACAP1 IRAG2 RP11-182I10.2 CHRNA7 ZBTB25 SNX20 RP3-509L4.3 IL10RA SIGLEC8 MS4A6E SFMBT2
OR7A19P LINC01347 RP1-76C18.1 RP11-182I10.1 LCOR CLEC5A KLRD1 ZNF774 RAB8B ZNF554 PTGR2 KIN LAPTM5 DZANK1 GPR63 FNDC1 POLN MGAT4EP AC109486.1 EMSY KCNJ13 PLEKHD1 CHN2 PRRG4 RP11-157L3.11
JMJD1C ZNF571 AIRE RP11-423E7.1 BCAS2P2 CYTH1 PDE3B SLC37A2 CIMIP5 KDM7A RP11-346C16.1 GS1-124K5.2 LILRB4 OPRM1 IL12RB2 CENPUP2 GBP6 C1QC EFCAB5 GPR34 HTR3B FER1L5 CD6 ITGAX GABRR3
AKNA SLC35G5 PCDHA4 GRAMD4P3 TRPV3 ATCAY MRPS17P1 KRR1P1 CNOT6L GLB1L3 NFAM1 RP11-483G21.3 DAPP1 TBC1D27P QTMAN SNTN SLC71A3P TPTE2P2 PARGP1 CHMP1B2P ADAM28 TMC8 HAUS3 FCAR GNA13
HSH2D ZC3H12D AP4S1 RP11-1110J8.1 PPP5D1P TBC1D15 SORL1 HSD17B7 SRGAP3 TRAJ30 ARGFXP2 SLC51A CEP85L AC092881.1 RP1-168P16.3 MNDA ITGB2 CLEC2D NANOG STMND1 GTF2IP20 RP11-531F16.3 BIN2 RP11-507M3.1 RP11-33B1.1

Transcription factor: POU5F1B (POU class 5 homeobox 1B)
